adenosine 5'-monophosphoramidase activity
Gallus gallus, Gene Ontology annotations

Catalysis of the reaction: adenosine 5'-monophosphoramidate + H2O = AMP + NH4+. Other substrates include AMP-morpholidate, AMP-N-alanine methyl ester and AMP-alpha-acetyl lysine methyl ester.

Identifier: GO:0043530
Synonyms: adenosine 5' monophosphoramidase activity; adenosine 5'-monophosphoramidate hydrolase activity
Parent terms: is a hydrolase activity, acting on carbon-nitrogen (but not peptide) bonds, in linear amides
Aspect: molecular function
Evidence codes: IEA electronic annotation

Genes annotated directly (1):
- HINT3 (histidine triad nucleotide binding protein 3): enables, IEA
